Organism: Homo sapiens
Source: Alliance of Genome Resources disease annotations
Evidence codes: IAGP association of genotype and phenotype

Associated genes (1):
- CHRNA1 (cholinergic receptor nicotinic alpha 1 subunit): implicated, IAGP

Disease: congenital myasthenic syndrome 1B
A congenital myasthenic syndrome characterized by defects in postsynaptic neuromuscular junctions with early-onset progressive muscle weakness that has material basis in mutation in the CHRNA1 gene on chromosome 2q.
Identifier: DOID:0110662
Synonyms: CMS1B; congenital myasthenic syndrome 1B, fast-channel
Parent terms: is a autosomal dominant disease; is a autosomal recessive disease; is a Congenital Myasthenic Syndrome, Fast-Channel
